Organism: Macaca mulatta
Source: Gene Ontology annotations
Aspect: biological process
Evidence codes: IBA biological aspect of ancestor; IEA electronic annotation; ISS sequence or structural similarity

Genes annotated directly (3):
- MOS (MOS proto-oncogene, serine/threonine kinase): involved in, IBA; IEA; ISS (happens during female meiotic nuclear division; has input UniProtKB:Q63844; has input UniProtKB:P63085); ISS (happens during female meiotic nuclear division)
- SOD1 (superoxide dismutase 1): acts upstream of or within, ISS
- TGFA (transforming growth factor alpha): acts upstream of, ISS

Genes annotated directly: involved in, IEA (80):
ZNF346 CD74 SLCO3A1 ADRA1A FCRL3 RET WWC1 NKD1 KIT IGFBP6 GRM4 EIF2AK2 CD81 GFRAL RASGRF1 CAV2 RAF1 TNFSF11 CX3CL1 ALOX12B GDF15 SHC1 MAP3K7 ROBO1 EPHA8
DAB2IP LILRA5 PDGFA MYDGF VEGFA ADRA2C GRM1 HRAS IL1RAP AVPR1B PLCG2 MAP4K1 WNT4 EPGN ROCK1 IQGAP1 RYK LRRK2 DRD4 LYN FZD7 LAPTM5 ADRA2B IL6 ADRB2
GADD45G BMP2 THPO AGER HGF DHX33 TAOK2 KDR EDN3 ADRA1B TGFB1 INAVA JCAD TNF CD40 PDGFRB TLR9 CARTPT INS PDGFRA ZNF622 GSDME PDGFB EVI5L MAP2K7
EDN1 PECAM1 ADRA2A WNT5A IGF1

Genes annotated directly: involved in, IEA; IBA (7):
- FGFR2 (fibroblast growth factor receptor 2)
- FGFR1 (fibroblast growth factor receptor 1)
- EGF (epidermal growth factor)
- ERBB2 (erb-b2 receptor tyrosine kinase 2)
- LAMTOR1 (late endosomal/lysosomal adaptor, MAPK and MTOR activator 1)
- FLT1 (fms related receptor tyrosine kinase 1)
- GPR37L1 (G protein-coupled receptor 37 like 1)

Genes annotated directly: involved in, IBA; IEA (9):
BCAR3 EGFR FGF10 FGFR3 FLT4 GPR37 IGF2 INSR TEK

Genes annotated directly: involved in, IBA (23):
FGF18, FGF3, FGF16, TRAF7, AKAP13, ERBB3, ERBB4, FGF4, A0A1D5QMG0, IGF1R, FGF5, FGF20, FGF7, FGF19, FGF1, FGF23, AVPI1, FGF21, FGF9, FGF2, FGF22, FGF8, FGF6

Genes annotated directly: involved in, IEA; ISS (7):
- TRIM5 (tripartite motif containing 5)
- F2R (coagulation factor II thrombin receptor)
- PPIA (peptidylprolyl isomerase A)
- GPER1 (G protein-coupled estrogen receptor 1)
- ADRB3 (adrenoceptor beta 3)
- LEP (leptin)
- CHRNA7 (cholinergic receptor nicotinic alpha 7 subunit)

Further genes annotated to more specific terms (164):
A0A1D5QE29, A0A5F7ZV16, ACKR3, AGGF1, AIFM3, ALKAL1, ALKAL2, ALOX15, ANGPT1, APOE, APP, ARHGAP8, ARL6IP5, ARRB1, ARRB2, AXIN1, BIRC7, BMP4, BMPER, BRAF, C5AR1, CALCR, CARD9, CCL19, CCL21,
CCL3, CCN2, CCR1, CD36, CD44, CHI3L1, CRKL, CSF1R, CXCL17, DENND2B, DKK1, DNAJC27, DSC2, DSTYK, DUSP15, DUSP22, DVL2, DVL3, EDA2R, EDAR, EPHA4, ERN1, ERN2, F2RL1, FERMT2,
FFAR4, FGB, FGG, FPR2, FSHR, FZD10, GADD45A, GADD45B, GAREM1, GCG, GCNT2, GLIPR2, GPR183, GPR55, HAND2, HAVCR2, HIPK2, HTR2A, HTR2B, HTR2C, ICAM1, IL1B, IL26, LTBR, MAP2K1,
MAP3K10, MAP3K11, MAP3K12, MAP3K4, MAP3K5, MAP4K2, MAPK3, MAPK8IP1, MAPKBP1, MBIP, MFHAS1, MID1, MINK1, MT3, MYOC, NAIP, NDRG4, NECAB2, NODAL, NOTCH1, NOTCH2, NOX4, NPS, NPSR1, NR2C2,
NRG1, NRK, NTRK1, OPRM1, OR2AT4, P2RY6, PDCD10, PDE8A, PDGFC, PDGFD, PHB1, PHB2, PJA2, PLA2G2A, PLA2G5, PLCB1, PRKCZ, PRKD2, PRXL2C, PTK2B, PTPN11, PTPN22, PTPRC, PYCARD, RAMP3,
RAPGEF2, RASSF2, RELL1, RELL2, RIPK1, RNF13, SCIMP, SEMA4C, SEMA7A, SERPINF2, SH3RF1, SH3RF2, SH3RF3, SLAMF1, SPHK1, SPI1, SPRY2, SRC, STK25, STK39, TAOK1, TAOK3, TGFB2, TIRAP, TLR3,
TNFRSF11A, TNFRSF19, TNIK, TPD52L1, TRAF4, TRAF6, TREM2, TRPV4, UNC5CL, WNT16, WNT7A, WNT7B, XIAP, ZC3H12A

GO term: positive regulation of MAPK cascade
Any process that activates or increases the frequency, rate or extent of signal transduction mediated by the MAPK cascade.
Identifier: GO:0043410
Synonyms: positive regulation of MAP kinase cascade; positive regulation of MAP kinase kinase kinase cascade; positive regulation of MAPKKK cascade; positive regulation of mitogen activated protein kinase kinase kinase cascade; positive regulation of mitogen-activated protein kinase cascade; positive regulation of mitogen-activated protein kinase kinase kinase cascade
Parent terms: is a regulation of MAPK cascade; is a positive regulation of intracellular signal transduction
Regulates: positively regulates MAPK cascade
Child terms with annotated genes: positive regulation of stress-activated MAPK cascade (14); positive regulation of JNK cascade (76); positive regulation of ERK1 and ERK2 cascade (129); positive regulation of ERK5 cascade (2); positive regulation of p38MAPK cascade (19)
